Organism: Homo sapiens
Source: DISEASES (Jensen lab), knowledge channel; confidence from 1 to 5

Genes annotated directly: confidence 5, MedlinePlus (4):
- MAP2K1 (mitogen-activated protein kinase kinase 1)
- MAP2K2 (mitogen-activated protein kinase kinase 2)
- BRAF (B-Raf proto-oncogene, serine/threonine kinase)
- KRAS (KRas proto-oncogene, GTPase)

Term: cardiofaciocutaneous syndrome
A RASopathy characterized by unusually sparse, brittle, curly hair, macrocephaly, a prominent forehead and bi-temporal narrowing, intellectual disability, failure to thrive, congenital heart defects, short stature and skin abnormalities, and has material basis in mutation in the BRAF, MAP2K1, MAP2kK2 and KRAS genes.
Identifier: DOID:0060233
Synonyms: cardio-facial-cutaneous syndrome; cardio-facio-cutaneous syndrome; CFCS; CFC syndrome
Parent terms: is a monogenic disease; is a RASopathy; is a congenital heart disease; is a ectodermal dysplasia; is a Failure to Thrive; is a Facies
